GO term: oxysterol binding
Species: Candida albicans SC5314
Database: Gene Ontology annotations
Description: Binding to oxysterol, an oxidized form of cholesterol.
Identifier: GO:0008142
Parent terms: is a sterol binding
Aspect: molecular function
Evidence codes: IBA biological aspect of ancestor

Genes annotated directly (1):
- OSH4: enables, IBA
